# Uveal Melanoma

Organism: Homo sapiens
Source: miEAA, HMDD precursor

microRNAs (10):
- hsa-mir-454
- hsa-mir-20a
- hsa-mir-223
- hsa-mir-155
- hsa-mir-145
- hsa-mir-144
- hsa-mir-146a
- hsa-mir-34a
- hsa-mir-21
- hsa-let-7b
